Transcription factor: ZNF385C (zinc finger protein 385C)
Species: Homo sapiens
Database: ChEA3 tissue library, adipose
Content: genes co-expressed with the factor in samples of this tissue

Co-expressed genes (300):
MRPS17P1 RP5-1063M23.3 ZNF19 RP11-308D16.2 OPRD1 CTD-2311M21.2 CECR7 IQANK1 ZNF765 ZNF785 RP13-726E6.2 RP11-586D19.1 SRARP FRRS1L LINC00680 WHAMMP3 FER1L5 DNM1P51 POLR1HASP SHISAL2A EPB41L4A TNR LASP1NB SMIM31 RP11-52B19.10
RP11-849H4.2 SYNE4 SVOP AC156455.2 TPTE2P2 BMS1P1 DFFB GTF2IP12 L3MBTL1 GABRG3 NBPF9 ERICH3 GPR37L1 CROCCP3 SEPTIN7P2 TTC6 PPP2R2B HSD17B2 DNAAF4 SCIMP SLC44A3-AS1 ZNF675 ATF7 SPDYE1 SCG3
SLC71A3P ZC3H6 SRGAP3 MUC22 TSGA13 GTF2IP13 RP11-274B21.2 RP11-291L22.9 DPY19L2P2 SYP MUC20 AC005154.7 SPDYE5 TAF1 PIGL ZNF519 CHFR XKR7 DET1 ANKRD20A5P SCAND2P ERVFRD-1 SSTR2 ATP6AP1L CHMP1B2P
UHRF2P1 METTL21EP NYAP2 NBPF1 DIP2C-AS1 RP11-755J8.1 R3HDM2 IQCC SKINT1L CTXND1 SHISA6 RP11-384K6.6 INSL6 RPL23AP87 GOLGA2P11 LRRC37B AC093642.5 BCAN DYNAP ZC3H12B KIAA2012 CFAP92 ZNF839 SMIM8 ABO
BEAN1 GOLGA8R SLC68A1 ZNF525 RHBDL2 WTIP LRRC37A3 GRIP2 RP11-515E23.1 SPAAR TSPAN10 RP3-449O17.1 C2orf92 SLC26A8 MAGI2 CH17-472G23.2 AC007040.11 SACK1F GUSBP2 NUDT3 RP11-574E24.3 ZNF774 CYP4F8 GFOD3P MDC1
RGS8 PTPRVP KCNV1 ANKRD20A3P TCTN2 DLEU1 MATN1 TAOK1 FAM47E CARD14 ASXL3 ZNF154 ASRGL1 MUC21 FAM135B HLA-L LRRC37BP1 LRTM3 RP11-381O7.3 FAR2P1 VSTM2A PKD2L2 SLC6A17 EMP2 DHRS2
ITPRID1 ALOX12P2 ZNF611 RP11-1023L17.1 IFT38 TRIM17 TUNAR SLC25A34 RUNDC3A PARGP1 KIF27 SDHAP1 FAM90A12 ZNF608 ZNF273 RP11-551L14.4 CCDC148 CYP17A1 MDS2 RP11-507M3.1 SLC13A4 RRN3P3 RP11-10O17.1 CYP4A11 CSPG4P10
SLC28A2 C12orf60 ADCY2 TPBGL ARID3B RP11-574K11.31 BX004987.1 TTC34 ZNF529 NKAPP1 HNRNPA1P76 TP53TG3 RP11-504P24.3 MYOM3 SRGAP2 ZNF875 SBF2 RP11-236F9.2 DNAL1 PLA2G4F ADAM20P1 RP11-353N4.5 RP11-124L9.2 ZNF891 FSTL4
ZC3H10 IGSF22 CLSTN2 GALR1 MAPKAPK5 GJB4 USP54 RP11-153M7.3 LRP2BP RP11-465B22.3 GTF2IP20 ZNF670-ZNF695 CC2D2B RASGRF1 CTB-167G5.6 DIS3L2 FRG1HP RP11-106M3.2 SUGT1 CCDC32 RP11-526A4.1 LYPD5 PMM2 IYD DUXAP9
UBOX5 KCNQ2 ANKRD36BP2 ZNF665 ALG1L2 ZNF969P MUC5B EIF4ENIF1 BP-2189O9.2 TMEM191C GADL1 CCDC125 PDPR NFATC3 ACKR5 SLC35E3 FAM161B SCN1A KCNB1 CAPN3 SIGLEC11 KCP LRRD1 CATSPERB MYT1L
NCBP3 TIMM23B RPL23AP32 CSPG4P12 SSPOP RP5-1059H15.1 AMZ1 AGAP5 KCNJ10 PGM5P2 AC007875.2 FOXN3 NPAP1 BMS1P2 SLC5A1 TMC7 OLA1P3 TEX9 CATSPER2 UNC80 CSPG4P11 ZNF701 ZNF571 KAT6B FAM231D
NUP214 AGO2 C12orf76 CCDC30 ATXN3 HNRNPA1P45 EPC1 PDPK2P HMBOX1 ANXA13 ZNF793 MTRFR RP11-726G1.1 CROCCP2 ZNF554 IGFL4 SPDYE3 CTD-2554C21.2 ZNF814 C4orf50 ANKRD18A PIK3R6 UBE2Q2P1 AC008132.13 DGKK
